Organism: Bos taurus
Source: Gene Ontology annotations
Aspect: cellular component
Evidence codes: IBA biological aspect of ancestor; IEA electronic annotation; ISS sequence or structural similarity

Genes annotated directly (8):
- ASB11 (ankyrin repeat and SOCS box containing 11): part of, ISS
- KLHDC1 (kelch domain containing 1): is active in, IEA
- ARIH2: colocalizes with, IEA
- SPSB3 (splA/ryanodine receptor domain and SOCS box containing 3): part of, ISS
- ELOC (elongin C): part of, ISS; IEA
- SOCS2 (suppressor of cytokine signaling 2): part of, ISS
- ASB7 (ankyrin repeat and SOCS box containing 7): part of, IBA; IEA
- PCMTD1 (protein-L-isoaspartate (D-aspartate) O-methyltransferase domain containing 1): part of, ISS; IEA

Genes annotated directly: part of, IEA (4):
ASB4, LRRC58, RNF7, SOCS7

Genes annotated directly: part of, IBA (5):
- ASB14 (ankyrin repeat and SOCS box containing 14)
- E1BJ20
- G3MXN8
- LOC132343864 (elongin-B-like)
- LRRC41 (leucine rich repeat containing 41)

GO term: Cul5-RING ubiquitin ligase complex
A ubiquitin ligase complex in which a cullin from the Cul5 subfamily and a RING domain protein form the catalytic core; substrate specificity is conferred by an elongin-BC adaptor and a SOCS/BC box protein.
Identifier: GO:0031466
Synonyms: CDL5 complex; CRL5 complex; cullin-RING ligase 5
Parent terms: is a cullin-RING ubiquitin ligase complex
